congenital disorder of glycosylation type IIbb
Homo sapiens, Rat Genome Database disease ontology annotations

A congenital disorder of glycosylation type II that is characterized by global developmental delay, severely impaired intellectual development, microcephaly, epilepsy, facial dysmorphism, and variable neurologic findings and that has material basis in homozygous mutation in the COG3 gene on chromosome 13q14.

Identifier: DOID:0051047
Synonyms: CDG2BB; CDG IIbb; CDGIIBB
Parent terms: is a congenital disorder of glycosylation type II; is a autosomal recessive disease
Evidence codes: IAGP association of genotype and phenotype

Genes annotated directly (1):
- COG3 (component of oligomeric golgi complex 3): IAGP from ClinVar; IAGP from OMIM; IAGP from ClinVar PMID:25741868
